Organism: Homo sapiens
Source: Enrichr library TISSUES Curated 2025
Set type: genes or proteins expressed in a tissue or cell type
Resource: https://tissues.jensenlab.org/Search

Genes (1723):
A1BG, AAAS, AACS, AASDHPPT, ABCB8, ABCC11, ABCC4, ABHD12, ABHD12B, ABHD14B, ABI3, ABLIM1, ACACA, ACADSB, ACER3, ACMSD, ACOT4, ACOX2, ACSF2, ACSM2A, ACSM3, ACSM5, ACTG2, ACTR1A, ACTR6,
ACVR1B, ACVR2A, ACYP1, ADAM11, ADAM15, ADAR, ADM, ADM2, ADPGK, ADRA2C, AFAP1, AFG2B, AGMAT, AGPAT2, AGR2, AGRN, AGTR2, AGTRAP, AGXT2, AHCYL1, AHNAK2, AHSG, AIF1L, AIFM1, AK1,
AKAP5, AKIP1, AKR1A1, AKR1D1, ALDH18A1, ALDH3B1, ALDH4A1, ALDH7A1, ALDH8A1, AMACR, AMOTL2, AMPH, AMY2B, ANAPC13, ANAPC15, ANK3, ANKFY1, ANKRA2, ANKRD13C, ANKRD17, ANP32A, ANTXR1, AOC1, AP2M1, AP2S1,
APAF1, APBB2, APCDD1L, APLN, APOBEC3G, APOD, AQP2, AQP3, AQP6, AQR, ARAF, ARF1, ARG2, ARHGAP10, ARHGAP5, ARHGAP8, ARHGEF10L, ARHGEF28, ARHGEF40, ARID4B, ARL17B, ARL2BP, ARL4C, ARL8A, ARMC10,
ARMCX3, ARMH4, ARPP21, ARSD, ARSF, ARSL, ASB2, ASPA, ASPG, ASPM, ASS1, ATAD3C, ATG16L1, ATG4A, ATG7, ATP11B, ATP12A, ATP13A1, ATP1B1, ATP2A2, ATP2A3, ATP2C1, ATP5F1E, ATP5ME, ATP5MF,
ATP5MG, ATP5PF, ATP6AP1, ATP6AP2, ATP6V0A4, ATP6V0B, ATP6V0D2, ATP6V1A, ATP6V1B1, ATP6V1B2, ATP6V1H, ATP7A, ATP8B2, ATRAID, ATXN3, AUNIP, AURKA, AVEN, AVPR2, AZGP1, AZIN1, B3GALNT1, B3GALNT2, BAG1, BAG6,
BBOX1, BBS4, BCAR3, BCL7A, BECN1, BFSP1, BHMT, BHMT2, BICDL1, BIN2, BIRC5, BIRC7, BLTP2, BMPR2, BNIP1, BNIP3L, BOLA2B, BPTF, BRCA1, BRINP1, BRMS1L, BSND, BTC, BTN1A1, BTN3A3,
BZW2, C1GALT1, CA12, CA7, CABIN1, CALB1, CALCOCO1, CALCOCO2, CALCR, CALML4, CANT1, CAP1, CAPN1, CAPZA2, CARD8, CARNS1, CARS2, CASK, CASP9, CASR, CATSPERZ, CAV2, CBR1, CBX5, CC2D1A,
CCDC107, CCDC112, CCDC134, CCDC14, CCDC178, CCDC191, CCDC198, CCM2, CCNG1, CCNI, CCNI2, CCNO, CCNQ, CCPG1, CCT3, CD151, CD320, CD40, CD70, CD99, CDAN1, CDC42EP1, CDCA7, CDCA8, CDCP1,
CDH17, CDH6, CDK5R1, CDK5RAP2, CDK5RAP3, CDK7, CDKN1B, CDKN2C, CEL, CELSR1, CENPS-CORT, CENPW, CEP104, CEP57, CERKL, CERS2, CFLAR, CGGBP1, CGNL1, CHAC2, CHAD, CHDH, CHEK2, CHIA, CHMP4C,
CHMP5, CHMP6, CHURC1-FNTB, CIP2A, CLCF1, CLCN5, CLCN7, CLCNKA, CLCNKB, CLDN10, CLDN15, CLDN19, CLDN7, CLDN8, CLEC3A, CLEC4E, CLIC4, CLIC5, CLK4, CLMN, CLNS1A, CLPTM1, CLTRN, CMC2, CMKLR1,
CMTM4, CMYA5, CNDP2, CNN3, CNOT11, CNOT4, CNOT8, CNPPD1, CNRIP1, COA3, COBLL1, COCH, COG7, COL18A1, COL4A3, COL4A4, COL4A5, COL4A6, COL6A1, COL9A1, COLEC11, COMMD1, COMMD4, COMMD8, COPS2,
COPS3, COPS7A, COQ10A, COQ3, COQ8A, COQ8B, CORO1A, COTL1, COX6B1, CPSF6, CPT1C, CRCP, CRELD1, CRHBP, CRIPT, CRIPTO, CRISPLD2, CRTAP, CRYZ, CSAG1, CSF1, CSN1S1, CSRNP1, CSTF2, CTBP2,
CTC1, CTHRC1, CTNNBL1, CTNS, CTSD, CTSF, CTSH, CTSV, CTTN, CTXN3, CUL2, CWC15, CXCL16, CXCL5, CXCL8, CXXC1, CYB561, CYGB, CYP27A1, CYP27B1, CYP2A6, CYP2C8, CYP2C9, CYP2U1, CYP4A11,
CYP4A22, CYP4F2, CYP4V2, CYP4Z1, CYREN, CYRIA, CYRIB, CYTIP, DAO, DAZAP2, DBNL, DBT, DCAF16, DCT, DCTN5, DDAH1, DDIT4, DDTL, DDX19B, DDX39B, DDX54, DEAF1, DEFB1, DEPDC7, DEPTOR,
DFFA, DHH, DHRS12, DHRS7B, DHTKD1, DHX32, DIAPH3, DIDO1, DIPK2B, DIS3L, DISP1, DIXDC1, DKK3, DLAT, DLC1, DMRT2, DMRTA1, DMTN, DNAH6, DNAJB12, DNAJB6, DNAJC22, DNAJC25, DNASE1, DNM3,
DNPH1, DOC2A, DOCK4, DOCK6, DOCK7, DOK5, DOK7, DONSON, DPCD, DPEP1, DPH2, DPP3, DPP4, DPY19L2, DPYS, DSEL, DUSP5, DUSP6, DYNC1I2, DYNC2LI1, DYNLRB1, DYRK4, DYSF, E2F4, E2F8,
EARS2, EDA, EDARADD, EDN2, EEPD1, EFCAB7, EFHB, EFHC1, EGF, EGFL7, EGFLAM, EHBP1, EHHADH, EIF1B, EIF4E2, EIF4G2, ELAPOR2, ELF5, ELMOD1, ELOVL1, EMILIN2, ENO1, ENPEP, ENTREP1, EPC2,
EPHB1, EPHX2, EPN1, EPS8L2, ERCC6, ERG28, ERGIC3, ERH, ERLEC1, ESCO1, ESF1, ESR1, ESR2, ESRP1, ESRRA, ESRRG, ESYT1, ETNPPL, ETV1, EVC2, EVPLL, EXOC2, EXOC7, EXOSC2, EYA1,
EZR, F2RL1, F8, FAAH2, FABP1, FABP3, FABP7, FAF1, FAHD1, FAM114A1, FAM151A, FAM171A1, FAM217B, FAM222B, FANCG, FARS2, FASTKD1, FASTKD4, FAXC, FBH1, FBP1, FBXL13, FBXO11, FBXO6, FBXW2,
FCHSD2, FEM1C, FER1L6, FGB, FGF13, FGF9, FGFR2, FGFR4, FGGY, FHIP1B, FKBP14, FKBP9, FLII, FLRT3, FN3K, FN3KRP, FNDC3B, FOLR2, FOXA1, FOXI1, FOXP1, FOXR2, FPGT, FPR1, FRMD3,
FSTL1, FSTL5, FTCD, FUT5, FUT6, FUT7, FXR2, FXYD2, FXYD3, FXYD4, FYRD1, GAL3ST1, GAL3ST4, GALNT10, GALNT11, GALNT6, GALNT9, GAPDH, GAS2, GAS6, GATB, GATM, GBA2, GC, GDE1,
GDF3, GDNF, GFAP, GFER, GFPT2, GFRA1, GGA2, GGCT, GGPS1, GGT1, GGT6, GHDC, GHITM, GHRL, GIGYF2, GIN1, GINS4, GK5, GLIPR1, GLIS2, GLRX2, GLYAT, GLYATL1, GM2A, GMPPA,
GNAI2, GNL2, GNPDA2, GOLGA7, GOLM2, GPAT3, GPATCH4, GPHN, GPR137B, GPR146, GPR157, GPR17, GPR75-ASB3, GPRASP2, GPRC6A, GPX3, GRB10, GRHL3, GRHPR, GRIK4, GRINA, GRK4, GRN, GRPR, GRTP1,
GRWD1, GSDMD, GSDME, GSTK1, GTF2F2, GTF3C5, GTPBP4, GUCY1A1, GUCY1B1, GYPE, GYS1, HAO2, HAUS4, HAVCR1, HCAR1, HCFC1, HCFC1R1, HDAC2, HDAC8, HDGFL2, HEATR6, HEG1, HEPACAM2, HERPUD2, HES4,
HGD, HHEX, HHIPL2, HHLA2, HIF3A, HIKESHI, HINT2, HKDC1, HM13, HMGA1, HMMR, HMOX2, HNF1A, HNF4G, HNMT, HNRNPA1, HNRNPC, HOGA1, HOXD4, HOXD8, HPN, HPS3, HPS6, HPSE, HPX,
HRNR, HSD11B2, HSD17B11, HSPA9, HTRA2, HYAL2, HYI, ICAM1, ICE2, IDH1, IDI1, IFRD2, IFT22, IGFBP3, IGSF11, IGSF8, IL10RB, IL22RA2, IL6R, ILDR1, INSC, INSRR, INVS, IRF3, IRF5,
IRS4, IRX2, ITCH, ITGB5, ITIH5, ITPRID2, ITSN1, IYD, JARID2, JMJD8, KALRN, KANK3, KANK4, KANSL1, KAT14, KATNAL1, KBTBD2, KCNE4, KCNH6, KCNIP2, KCNJ1, KCNJ10, KCNJ11, KCNJ15, KCNJ16,
KCNK1, KCNK10, KCNK3, KCNK5, KCNQ1, KCNS3, KCNV1, KCTD17, KDELR3, KDF1, KGD4, KIAA0319L, KIAA1217, KIF15, KIF22, KIF2C, KIFC1, KIRREL1, KISS1R, KL, KLC3, KLF15, KLHDC2, KLHDC7A, KLHL14,
KLHL22, KLHL3, KLK1, KLRC1, KMT5B, KNG1, KNSTRN, KRIT1, KRT16, KRT19, KRT33B, KRT8, KRTAP11-1, KRTCAP2, KYAT1, LACC1, LACRT, LAMA5, LAMP1, LARGE2, LBHD1, LDAF1, LDAH, LEO1, LFNG,
LGALS9, LGR6, LIMS2, LIMS3, LIMS4, LIN7A, LIN7B, LIPC, LITAF, LLGL1, LLPH, LMBR1L, LMCD1, LMF1, LMF2, LMNA, LMO2, LOC102724023, LONP1, LOXL2, LPCAT2, LRG1, LRP12, LRP2, LRP6,
LRRC2, LRRC26, LRRC8E, LRRIQ1, LRRN4, LSM14A, LSM3, LTF, LY6E, LYG1, LYPD1, LYSMD3, LZIC, MAGED2, MAGEF1, MAGI3, MAIP1, MALL, MALT1, MAN1A1, MAPRE3, MARVELD1, MARVELD3, MAT2A, MAX,
MBIP, MBOAT7, MCCC1, MCCC2, MCCD1, MCL1, MDH2, MDK, MEAK7, MECOM, MED15, MED21, MEOX1, METRN, METTL1, MFGE8, MGAM, MGST3, MICU1, MICU2, MID2, MIMS2, MINDY4, MIOX, MITF,
MKLN1, MLC1, MLH1, MLPH, MLST8, MMADHC, MMP12, MMP19, MMP21, MMP26, MMP7, MOCS1, MOGAT1, MORF4L1, MPP7, MPPED2, MPST, MRAP2, MRM1, MRM3, MROH7, MRPL17, MRPL20, MRPL30, MRPL41,
MRPL49, MRPS11, MRPS30, MRPS5, MRPS6, MS4A12, MSH5, MT2A, MTA1, MTA2, MTARC1, MTCH1, MTFMT, MTFR2, MTMR14, MTPAP, MTREX, MTTP, MUC15, MUC20, MUCL1, MUSK, MUTYH, MYCBP2, MYDGF,
MYO15B, MYO18A, MYO1E, MYO3B, NAA60, NAALADL2, NADSYN1, NAGK, NAGPA, NANOS2, NAP1L2, NAPSA, NAT10, NAT14, NBPF1, NBPF15, NCAM1, NCAPD2, NCAPH, NCK1, NCLN, NCOA7, NDRG1, NDUFA12, NDUFA2,
NDUFA8, NDUFC2, NDUFS1, NDUFS5, NDUFV1, NECAB1, NECAP1, NECTIN3, NECTIN4, NEDD4L, NEK2, NEK4, NEK6, NEMF, NEU3, NEU4, NEURL4, NF1, NFATC3, NFE2L3, NFKBIA, NGRN, NHERF2, NHLRC1, NLRP2,
NME5, NMNAT3, NOAZFP, NOB1, NOD1, NOD2, NOL3, NOL7, NOL9, NONO, NOP16, NOX4, NOX5, NOXA1, NPDC1, NPHP3, NPHP4, NPHS2, NPL, NPR1, NPRL2, NPRL3, NR0B2, NR1H2, NR2F2,
NR2F6, NR3C1, NR3C2, NRAS, NRIP1, NRP1, NRP2, NT5C3A, NUDC, NUDCD2, NUDT1, NUDT16, NUGGC, NUPR1, NUTF2, NVL, OASL, OAT, OAZ3, OCIAD2, OCRL, OGDHL, OPA3, OPCML, OPRD1,
OPRPN, ORAI1, OSBP, OSGIN1, OSR2, OSTC, OSTF1, OTUD5, OVOL2, OXA1L, OXCT1, P2RX4, P2RX5, P2RY2, P3H4, PAAF1, PACS1, PAFAH1B1, PAIP1, PANK4, PAQR3, PAQR5, PARD3, PARD6A, PARK7,
PARM1, PARP10, PARP3, PARP6, PARP9, PARVA, PATJ, PAWR, PAX2, PAX8, PAXBP1, PCBD2, PCBP2, PCCA, PCCB, PCDHB14, PCK1, PCK2, PCSK5, PCSK6, PCSK7, PCTP, PCYOX1L, PDAP1, PDE7A,
PDLIM7, PDPK1, PDZK1, PDZK1IP1, PDZRN4, PEAK1, PEPD, PES1, PEX2, PEX5L, PFDN6, PFKL, PGA4, PGA5, PGAM5, PGAP1, PGAP2, PGGT1B, PGLYRP2, PGM1, PGM2, PGRMC2, PHACTR2, PHACTR3, PHB1,
PIGM, PIGP, PIK3C2B, PIK3C2G, PIK3IP1, PIP4P2, PIP5K1B, PISD, PJA1, PKHD1, PKM, PKN1, PLA2G15, PLA2R1, PLAA, PLAGL1, PLAU, PLCD4, PLD3, PLEKHA8, PLEKHM2, PLEKHO1, PLG, PLLP, PLOD2,
PLPP6, PLSCR1, PLVAP, PLXNA4, PM20D1, PMEPA1, PML, PMPCA, PNISR, PNKD, PNPLA1, POC1B-GALNT4, PODN, PODNL1, POLL, POLN, POLR1B, POLR2C, POLR2J, POLR2L, POP5, POPDC2, PORCN, POTEF, POU5F1,
POU5F1B, PPFIA2, PPFIA4, PPIL2, PPP1R14C, PPP1R9B, PPP2CB, PPP2R5D, PPT2, PQBP1, PRCP, PREX2, PRICKLE1, PRICKLE3, PRKAA1, PRKCG, PRKCI, PRKD2, PRL, PRMT2, PRMT6, PRMT9, PRNP, PROC, PRODH,
PROM2, PRPF31, PRR5, PRRC2C, PRUNE1, PRUNE2, PSMB5, PSMC3, PSMD13, PSME4, PSPC1, PSPH, PTGER1, PTGER3, PTGES, PTGES2, PTGR1, PTH1R, PTMS, PTP4A2, PTPMT1, PTPN6, PTPRA, PTPRR, PTPRU,
PUS1, PXMP2, PYROXD1, QARS1, QPCTL, QPRT, QRSL1, QSOX1, QTMAN, RAB27A, RAB34, RAB42, RAB4B, RAB6A, RAB6C, RABAC1, RABEP2, RABEPK, RABGAP1, RABL6, RAI1, RANBP6, RANGAP1, RAPGEF3, RARRES2,
RBBP6, RBBP7, RBCK1, RBM22, RBM25, RBMX, RBP5, RCAN1, RCC1, RDH12, RDH5, REXO2, RGL3, RGS3, RGS9BP, RHBDF2, RHCG, RHEX, RHPN2, RIBC2, RILPL2, RINL, RIOX1, RITA1, RMND1,
RNASE7, RNASEL, RND3, RNF128, RNF135, RNF186, RNF19B, RNF20, RNF216, RNF24, RNF34, RNF40, RNF7, RNF8, RNLS, RNPS1, ROPN1B, RORA, RORC, RPA3, RPL14, RPL15, RPL23, RPL27, RPL27A,
RPL28, RPL30, RPL36, RPL36AL, RPL7, RPL8, RPLP2, RPP14, RPP30, RPS16, RPS17, RPS19BP1, RPS24, RPUSD4, RRN3, RRP1B, RTL4, RTN3, RTN4, RTTN, RUBCN, RUVBL2, RWDD3, RXRA, S100A2,
S100A5, S1PR5, SACK1D, SAR1A, SARDH, SAV1, SC5D, SCD, SCGB2A2, SCN3A, SCNN1A, SCNN1B, SCNN1G, SCPEP1, SCRN3, SCTR, SCYL3, SDC1, SDHC, SDR42E1, SEC14L2, SEC62, SEC63, SELENOF, SENP8,
SEPHS1, SEPTIN1, SERHL2, SERINC2, SERPINB5, SERPINB7, SERTAD4, SET, SF1, SF3B2, SFTPA2, SFXN1, SGK3, SGO1, SGSH, SH3BGRL, SH3GLB1, SHC1, SHISA4, SHISA5, SHMT1, SIGMAR1, SIK3, SIRPA, SKIL,
SLAMF8, SLC10A7, SLC12A3, SLC13A1, SLC13A2, SLC13A3, SLC14A2, SLC15A2, SLC16A11, SLC16A4, SLC17A1, SLC17A3, SLC17A9, SLC1A5, SLC20A1, SLC22A11, SLC22A12, SLC22A13, SLC22A15, SLC22A16, SLC22A2, SLC22A3, SLC22A5, SLC22A6, SLC22A7,
SLC22A8, SLC22A9, SLC23A1, SLC23A3, SLC24A5, SLC25A1, SLC25A23, SLC25A36, SLC25A4, SLC26A1, SLC26A6, SLC27A2, SLC28A1, SLC28A2, SLC29A3, SLC29A4, SLC2A2, SLC2A6, SLC2A9, SLC30A4, SLC30A8, SLC33A1, SLC34A1, SLC34A3, SLC35A5,
SLC35B3, SLC35C1, SLC35E2B, SLC35F6, SLC35H1, SLC36A2, SLC38A5, SLC38A7, SLC39A1, SLC39A11, SLC39A5, SLC39A7, SLC3A1, SLC43A3, SLC44A4, SLC47A2, SLC4A10, SLC4A11, SLC4A4, SLC4A7, SLC4A9, SLC52A3, SLC5A10, SLC5A2, SLC60A1,
SLC60A2, SLC61A1, SLC66A1, SLC66A2, SLC6A12, SLC6A13, SLC6A14, SLC6A18, SLC6A19, SLC6A8, SLC7A10, SLC7A11, SLC7A13, SLC7A7, SLC7A8, SLC7A9, SLC9A1, SLC9A3, SLCO1B1, SLCO1C1, SLCO3A1, SLCO4A1, SLF2, SMAD1, SMAD2,
SMARCA1, SMARCAD1, SMC5, SMIM29, SMN1, SMN2, SMOX, SMPD4, SNAI1, SNAP47, SNAPC1, SNRPN, SNTB2, SNX10, SNX11, SNX21, SNX24, SNX29, SNX8, SNX9, SOAT2, SORT1, SOX13, SP100, SP8,
SPAG9, SPATA13, SPATC1L, SPDEF, SPHK1, SPIN2B, SPTLC1, SPTSSA, SPTSSB, SREK1, SRP68, SRRT, SRXN1, ST6GALNAC2, STAP2, STARD3NL, STAT3, STAU1, STC1, STC2, STEAP3, STIM2, STK40, STMN1, STMN2,
STRIP2, STX16, STX5, STXBP2, SUCLG2, SUCNR1, SUCO, SULT1A3, SULT1A4, SULT1C4, SUMO2, SUN1, SUPT20H, SURF1, SVEP1, SVIL, SYCP2, SYMPK, SYNCRIP, SYNE1, SYNPO, SYTL2, TAB2, TAB3, TACR1,
TAF10, TAF1A, TAFA1, TANK, TBC1D10A, TBC1D16, TBC1D17, TBC1D7, TBCD, TBX3, TBX6, TCEA1, TCTN1, TDO2, TEF, TFAP2C, TFB1M, TFDP2, TFEB, TFF1, TGFA, TGFBI, TGM2, THRA, THRB,
THSD4, TIGD5, TIMM8A, TIMM8B, TIMP3, TINAG, TINAGL1, TKFC, TKT, TLE1, TLR4, TM4SF18, TMED3, TMEM106A, TMEM11, TMEM116, TMEM154, TMEM161A, TMEM163, TMEM174, TMEM175, TMEM198, TMEM207, TMEM216, TMEM256,
TMEM35B, TMEM38B, TMEM39A, TMEM51, TMEM52B, TMEM53, TMEM63A, TMEM9, TMSB10, TMTC1, TMUB1, TMX2, TNFRSF11B, TNFRSF9, TNNI1, TNRC6A, TNS2, TNS3, TOM1L1, TOMM34, TOR1A, TOR1B, TOR3A, TP53, TPD52L2,
TPM3, TPMT, TPRG1, TRADD, TRAF3IP2, TRAK1, TRAM1, TREH, TRIB1, TRIM16, TRIM45, TRIM46, TRIM6-TRIM34, TRIO, TRIP6, TRIT1, TRMT2A, TRPC4, TRPM6, TRPV4, TRPV6, TSC22D1, TSEN34, TSHZ1, TSNARE1,
TSPAN13, TSPAN15, TSPAN17, TSPAN2, TSTD1, TTC19, TTC39A, TTF2, TTPA, TUBB6, TUBD1, TUBG2, TUBGCP6, TUFM, TUFT1, TVP23B, TWF2, TXNDC12, TXNDC15, TXNDC9, TXNRD1, TYK2, UBAP1, UBASH3B, UBE2Z,
UBL5, UBOX5, UBR4, UBTD2, UCK1, UCKL1, UFL1, UFM1, UGT1A10, UGT1A9, UGT2B15, UGT2B7, UGT3A1, ULK4, UMOD, UNC13B, UNC93B1, UPP2, UQCRFS1, USB1, USF1, USH1C, USP25, USP34, USP5,
USP51, UXT, VAMP3, VAV2, VEPH1, VIL1, VIPAS39, VKORC1, VKORC1L1, VMP1, VNN2, VPS16, VPS4A, VPS72, VSIG2, VTI1B, VTN, WAC, WARS2, WASHC2C, WDFY3, WDR1, WDR24, WDR59, WDR72,
WDR76, WDR77, WDR81, WDR83, WFDC1, WNK4, WNT3A, WNT4, WNT5A, WNT7A, WNT7B, WRAP53, WWC2, XPNPEP2, XRCC6, XRN1, XXYLT1, XYLB, YBX3, YIPF5, YIPF6, ZBTB20, ZBTB45, ZC3H11A, ZC3HAV1,
ZC3HC1, ZCCHC17, ZCCHC4, ZCCHC7, ZDHHC12, ZDHHC9, ZFAND3, ZFAND6, ZFHX4, ZFP41, ZFYVE1, ZHX1, ZHX2, ZMIZ2, ZMYND10, ZNF146, ZNF148, ZNF213, ZNF215, ZNF219, ZNF236, ZNF326, ZNF335, ZNF343, ZNF350,
ZNF354C, ZNF365, ZNF385D, ZNF394, ZNF396, ZNF438, ZNF467, ZNF485, ZNF493, ZNF574, ZNF581, ZNF618, ZNF639, ZNF641, ZNF668, ZNF696, ZNF841, ZNG1A, ZNHIT3, ZNHIT6, ZSCAN26, ZSCAN32, ZYX

Gene set: EXCRETORY GLAND
